GO term: deoxyribose-phosphate aldolase activity
Species: Xenopus tropicalis
Database: Gene Ontology annotations
Description: Catalysis of the reaction: 2-deoxy-D-ribose 5-phosphate = D-glyceraldehyde 3-phosphate + acetaldehyde.
Identifier: GO:0004139
Parent terms: is a aldehyde-lyase activity
Aspect: molecular function
Evidence codes: IBA biological aspect of ancestor; IEA electronic annotation

Genes annotated directly (1):
- dera (deoxyribose-phosphate aldolase (putative)): enables, IEA; IBA
